Organism: Mus musculus
Source: miEAA, miRTarBase mature

microRNAs (19):
mmu-miR-145a-5p, mmu-miR-324-3p, mmu-miR-17-5p, mmu-miR-149-5p, mmu-miR-466i-3p, mmu-miR-7b-5p, mmu-let-7b-5p, mmu-miR-329-3p, mmu-miR-98-5p, mmu-miR-24-3p, mmu-miR-19b-3p, mmu-miR-541-5p, mmu-miR-342-3p, mmu-miR-210-3p, mmu-miR-181a-5p, mmu-miR-377-3p, mmu-miR-340-5p, mmu-miR-136-5p, mmu-miR-362-3p

microRNA set: Acvr1b
